GO term: embryonic ectodermal digestive tract morphogenesis
Species: Sus scrofa
Database: Gene Ontology annotations
Description: The process, occurring during the embryonic phase, by which the anatomical structures of the ectodermal digestive tract are generated and organized.
Identifier: GO:0048613
Parent terms: is a embryonic morphogenesis; part of embryonic digestive tract morphogenesis; part of ectodermal digestive tract morphogenesis; part of embryonic ectodermal digestive tract development
Aspect: biological process
Evidence codes: IEA electronic annotation

Genes annotated directly (1):
- FOXF1 (forkhead box F1): involved in, IEA
